positive regulation of polyamine transmembrane transport
Danio rerio, Gene Ontology annotations

Any process that activates or increases the frequency, rate or extent of polyamine transmembrane transport.

Identifier: GO:1902269
Synonyms: up regulation of polyamine transmembrane transport; up-regulation of polyamine transmembrane transport; upregulation of polyamine transmembrane transport
Parent terms: is a positive regulation of transmembrane transport; is a regulation of polyamine transmembrane transport
Regulates: positively regulates polyamine transmembrane transport
Aspect: biological process
Evidence codes: IBA biological aspect of ancestor

Genes annotated directly (2):
- azin1a (antizyme inhibitor 1a): involved in, IBA
- azin1b (antizyme inhibitor 1b): involved in, IBA
